Biocarta Pathways
Organism: Homo sapiens
Source: Harmonizome
Sets of proteins participating in pathways from Biocarta

antisense pathway: ADAR, MATR3, NONO, SFPQ
dicer pathway: AGO2, DICER1
basic mechanisms of sumoylation: SAE1, SUMO1, SUMO2, SUMO3, UBA2, UBE2I
ahr signal transduction pathway: AHR, AIP, ARNT, HSP90AA1
ifn gamma signaling pathway: FRA16A, IFNG, IFNGR1, JAK1, JAK2, STAT1
degradation of the rar and rxr by the proteasome: RARA, RXRA
transcriptional activation of dbpb from mrna: F2, PDGFB, PROCR, YBX1
phospholipase c delta in phospholipid associated cell signaling: ADRA1B, DLC1, PLCD1, TGM2
acetylation and deacetylation of rela in nucleus: CREBBP, EP300, HDAC3, NFKBIA, RELA
hop pathway in cardiac development: GATA4, HOPX, NKX2-5, SRF
anthrax toxin mechanism of action: MAP2K1, MAP2K2
opposing roles of aif in apoptosis and cell survival: AIFM1, BCL2L1, PARP1
phospholipase c signaling pathway: PDPK1, PIK3CA, PIK3R1, PLCB1, PLCG1
basic mechanism of action of ppara pparb(d) and pparg and effects on gene expression: PPARA, PPARD, PPARG, PTGS1, RXRA
alpha-synuclein and parkin-mediated proteolysis in parkinson`s disease: PRKN, SNCA
fosb gene expression and drug abuse: CDK5, FOSB, GRIA2, JUND, PPP1R1B
generation of amyloid b-peptide by ps1: ADAM10, APP, BACE1, PSEN1
hiv-1 defeats host-mediated resistance by cem15: APOBEC3G, CD4, CXCR4, HCK
inhibition of huntingtons disease neurodegeneration by histone deacetylase inhibitors: CREB1, CREBBP, HDAC1, HTT
ionomycin and phorbal ester signaling pathway: P2RY2, PLCG1, PRKCA, PRKCB
proteolysis and signaling pathway of notch: ADAM17, DLL1, FURIN, NOTCH1, PSEN1, RBPJ
pelp1 modulation of estrogen receptor activity: CREBBP, EP300, ESR1, PELP1, SRC
neuroregulin receptor degredation protein-1 controls erbb3 receptor recycling: ERBB3, NRG1, NRG2, NRG3, RNF41, UBE2D1
multi-drug resistance factors: ABCB1, ABCB11, ABCB4, ABCC1, ABCC3, GSTP1
d4gdi signaling pathway: ARHGAP5, ARHGDIB, CASP1, CASP3, JUN, RHOA
phosphatidylcholine biosynthesis pathway: CEPT1, CHKA, PCYT1A
